VEGF signaling pathway
Rattus norvegicus, miEAA, KEGG mature

microRNAs (13):
rno-miR-29a-3p, rno-miR-29b-3p, rno-miR-290, rno-miR-30c-1-3p, rno-miR-124-3p, rno-miR-24-3p, rno-miR-499-5p, rno-miR-350, rno-let-7a-5p, rno-miR-203a-3p, rno-miR-133a-3p, rno-miR-384-5p, rno-miR-150-5p
